NR1D2 (nuclear receptor subfamily 1 group D member 2)
Homo sapiens, ChEA3 tissue library, fibroblast

Content: genes co-expressed with the factor in samples of this tissue

Co-expressed genes (300):
UBL3, RAD23B, ATP11B, SPAG9, NR3C1, STAG1, ZMYND11, SETD7, FBXL3, ARHGAP21, RASSF8, HECTD1, WDFY3, DNAJC13, NCKAP1, USP24, ZDHHC20, DDX6, MYO1B, SP3, LNPEP, RLIM, ZFP91, XPOT, PDS5A,
ARHGEF12, PICALM, ZNF664, HOXD8, KCNK2, FEM1B, FAM20B, DPY19L1, MED13, ZFYVE9, CAMSAP2, VGLL3, BTBD1, SMCHD1, SACS, NBR1, IPO7, AKAP11, PSD3, PRKAA1, UBE3C, CLTC, EFR3A, CEP120, WDR82,
ARHGAP35, PAFAH1B1, UTRN, RC3H2, FGF2, FAM13B, ADAMTSL1, BLTP1, AFF4, YAP1, RANBP2, EGLN1, ATP13A3, PAM, ATP8B2, MYO1D, MED13L, ESYT2, LPGAT1, AHNAK, STRN, TM9SF3, DENND5A, MYCBP2, ARHGAP5,
BIRC6, FBN1, ARFGEF2, PURB, ZHX1, KIF13A, PCNX1, TRIP12, PI4K2B, NEK7, TASOR2, FBXW11, MAP3K2, FRMD6, CYBRD1, HIPK3, HERC1, ZBTB4, HOXC4, JAK1, ADCY7, RNF169, CAB39, RBL2, MAPK1,
PPP4R2, AKT3, C11orf87, LAMA4, NOTCH2, CYTH3, HDLBP, RALGAPB, MTPN, MTURN, NRN1, MALT1, HIVEP2, BMP2K, MPDZ, DST, SLC39A6, SYNE1, KIF5B, TAOK1, RCAN2, DYRK1A, PLPP3, RNF11, MDFIC,
NIBAN1, ACAP2, HIPK1, ANO6, SBF2, SPIRE1, TBCEL, DDX17, DDR2, PDE4DIP, EPC2, SEMA3C, PCGF5, FAM168B, TEAD1, CNST, SECISBP2L, ANKIB1, TBC1D9, PANK3, MBNL1, ATRN, NUFIP2, GREM1, SCRN1,
PRKD3, NAB1, ERBIN, VPS13D, TGFBR3, TEF, IQGAP1, BMPER, SPTBN1, SASH1, USP32, NUMA1, AC009336.19, CCDC93, SETX, ATP9A, RAB23, EXOC4, FAT1, BLTP3B, SPG11, ARHGAP12, SMARCA2, YTHDC1, ITGAV,
ZBTB38, HSPA13, DMXL1, NRIP1, ATF4, RALGPS2, SNX9, SEL1L, BLTP2, GLS, THRA, STT3B, FAT4, SPRED1, CANX, HTRA1, RABGAP1, MIA3, MYOF, PIK3R1, JOSD1, PTGFR, KLHL15, TRIO, DDX3X,
HOXD4, NRSN1, TBC1D12, RAB11FIP2, UGGT1, SLC30A1, CD109, PER3, ZC3H11A, IPO5, GNG12, SEC23A, NRP1, SCAF8, KIDINS220, ATM, NBAS, OSBPL8, SMCR8, PIP4K2B, ARHGAP29, THAP12, RECK, BMI1, CGGBP1,
RAB3GAP1, CAPRIN1, HYCC1, PPP4R3B, ASH1L, PRKAR1A, SGCD, PDZRN3, GREM2, DYNC1H1, TMEM65, FSTL1, SLFN5, ISLR, RORA, SLK, TBC1D5, ATG2B, CRIM1, MAPK14, USP12, KLF12, GNS, TMEM181, PHF3,
SLIT3, DYRK2, CSDE1, GSK3B, TRAK1, UBR3, APLP2, APC, COL12A1, ARHGEF11, KIAA0232, BPNT2, POGLUT3, PTPRM, APPL1, GBE1, EN1, DHX40, RLF, TRAPPC10, PLCG2, FYN, NUP98, LMO7, PRRX1,
ZHX3, CMTR1, AMFR, AP1G1, SBF1, BRAF, NECTIN3, UBE3A, FAM168A, ALDH1L2, KITLG, CEP192, TNPO1, GRIA3, FLRT2, KDM1B, KBTBD11, ZNF507, DSE, SCARB2, ZBTB47, MXRA5, NR2C2, UBR5, DOCK7
